nad biosynthetic process
Homo sapiens, Harmonizome dataset GO Biological Process Annotations 2015

The chemical reactions and pathways resulting in the formation of nicotinamide adenine dinucleotide, a coenzyme present in most living cells and derived from the B vitamin nicotinic acid; biosynthesis may be of either the oxidized form, NAD, or the reduced form, NADH. (Gene Ontology, GO_0009435)

Link: http://amigo.geneontology.org/amigo/term/GO:0009435
Set type: biological process

Genes (15):
- NAPRT (nicotinate phosphoribosyltransferase)
- KYNU (kynureninase)
- NADSYN1 (NAD synthetase 1)
- AFMID (arylformamidase)
- PNP (purine nucleoside phosphorylase)
- QPRT (quinolinate phosphoribosyltransferase)
- NMRK2 (nicotinamide riboside kinase 2)
- NMRK1 (nicotinamide riboside kinase 1)
- NMNAT1 (nicotinamide nucleotide adenylyltransferase 1)
- NMNAT2 (nicotinamide nucleotide adenylyltransferase 2)
- NAMPT (nicotinamide phosphoribosyltransferase)
- ASPDH (aspartate dehydrogenase domain containing)
- KMO (kynurenine 3-monooxygenase)
- NMNAT3 (nicotinamide nucleotide adenylyltransferase 3)
- HAAO (3-hydroxyanthranilate 3,4-dioxygenase)
